microRNA set: PEAK1
Species: Homo sapiens
Database: miEAA, miRTarBase mature

microRNAs (58):
hsa-miR-106b-5p, hsa-miR-1251-5p, hsa-miR-1252-5p, hsa-miR-1273h-5p, hsa-miR-149-3p, hsa-miR-17-5p, hsa-miR-1827, hsa-miR-183-5p, hsa-miR-20a-5p, hsa-miR-20b-5p, hsa-miR-223-5p, hsa-miR-2392, hsa-miR-2682-5p, hsa-miR-30b-3p, hsa-miR-3190-3p, hsa-miR-3192-5p, hsa-miR-32-5p, hsa-miR-3202, hsa-miR-329-3p, hsa-miR-34b-5p, hsa-miR-3612, hsa-miR-362-3p, hsa-miR-3689a-3p, hsa-miR-3689b-3p, hsa-miR-3689c,
hsa-miR-3941, hsa-miR-449c-5p, hsa-miR-450b-3p, hsa-miR-4533, hsa-miR-4713-3p, hsa-miR-4728-5p, hsa-miR-511-3p, hsa-miR-517-5p, hsa-miR-5197-3p, hsa-miR-519d-3p, hsa-miR-574-3p, hsa-miR-603, hsa-miR-627-3p, hsa-miR-638, hsa-miR-650, hsa-miR-6508-5p, hsa-miR-6779-5p, hsa-miR-6780a-5p, hsa-miR-6785-5p, hsa-miR-6799-5p, hsa-miR-6817-3p, hsa-miR-6845-3p, hsa-miR-6873-3p, hsa-miR-6883-5p, hsa-miR-6895-3p,
hsa-miR-7106-5p, hsa-miR-7110-3p, hsa-miR-769-3p, hsa-miR-8067, hsa-miR-8485, hsa-miR-92a-3p, hsa-miR-92b-3p, hsa-miR-93-5p
